Organism: Homo sapiens
Source: Gene Ontology annotations
Aspect: biological process
Evidence codes: IBA biological aspect of ancestor; IDA direct assay; IEA electronic annotation; IMP mutant phenotype; ISS sequence or structural similarity

Genes annotated directly (18):
- RNF213 (ring finger protein 213): involved in, IMP PMID:26766444; IBA
- TEK (TEK receptor tyrosine kinase): involved in, IMP PMID:14665640
- ADGRA2 (adhesion G protein-coupled receptor A2): involved in, ISS; IBA; IEA
- ANGPT1 (angiopoietin 1): involved in, IDA PMID:10218485; IDA PMID:9560344
- E2F8 (E2F transcription factor 8): involved in, IMP PMID:22903062; IEA
- YJEFN3 (YjeF N-terminal domain containing 3): involved in, ISS
- CCBE1 (collagen and calcium binding EGF domains 1): involved in, ISS
- NRP1 (neuropilin 1): involved in, IBA; IEA; ISS PMID:24401374
- NAXE (NAD(P)HX epimerase): involved in, IMP PMID:23719382
- E2F7 (E2F transcription factor 7): involved in, IMP PMID:22903062; IEA
- TGFB1 (transforming growth factor beta 1): acts upstream of, IMP (occurs in dermal microvascular endothelial cell; part of cellular response to hypoxia) PMID:31368162
- CDH13 (cadherin 13): involved in, IDA PMID:16873731
- RAMP2 (receptor activity modifying protein 2): involved in, ISS
- LOXL2 (lysyl oxidase like 2): involved in, IMP PMID:21835952; IBA
- TMEM215 (transmembrane protein 215): acts upstream of or within, IMP PMID:30370660
- FLT4 (fms related receptor tyrosine kinase 4): involved in, ISS; IBA; IEA
- ESM1 (endothelial cell specific molecule 1): involved in, IMP (occurs in vein endothelial cell) PMID:20616313; IBA
- THBS1 (thrombospondin 1): involved in, IMP PMID:17879962

Genes annotated directly: involved in, ISS; IEA (6):
PARVA, OTULIN, RSPO3, SEMA3E, JMJD6, PTK2B

Genes annotated directly: involved in, IBA (7):
VEGFB, VEGFD, VEGFA, RECK, PGF, VEGFC, FLT1

Shown not to apply (1):
- ENG (endoglin): involved in, ISS

Further genes annotated to more specific terms (31):
ACVRL1, ADTRP, AKT1, BMP4, BMPER, CDH5, CLEC14A, CRIPTO, CTNND1, DLL1, EFNB2, EGR3, EHD4, EPHB4, FGF2, GPLD1, GREM1, ITGB1BP1, MIA3, MICALL1, MMRN2, NR4A1, NRARP, PACSIN2, PIK3R3,
ROBO1, RTN4, SEMA5A, SLIT2, SPTBN4, SRF

GO term: sprouting angiogenesis
The extension of new blood vessels from existing vessels into avascular tissues, this process includes the specialization of endothelial cells into leading tip and stalk cells, proliferation and migration of the endothelial cells and cell adhesion resulting in angiogenic sprout fusion or lumen formation.
Identifier: GO:0002040
Parent terms: is a angiogenesis
Child terms with annotated genes: cell migration involved in sprouting angiogenesis (24); blood vessel endothelial cell proliferation involved in sprouting angiogenesis (6); endothelial tip cell fate specification (2); endothelial stalk cell fate specification (1); angiogenic sprout fusion (1)
